cell adhesion receptor activity
Homo sapiens, Gene Ontology annotations

The binding by a cell-adhesion protein on the cell surface to an extracellular matrix component, to mediate adhesion of the cell to the external substrate or to another cell and to initiate intracellular signaling. Cell adhesion receptors include integrins and cadherins.

Identifier: GO:0004895
Parent terms: is a signaling receptor activity; is a cell adhesion mediator activity
Aspect: molecular function
Evidence codes: IDA direct assay

Genes annotated directly (9):
- ITGB2 (integrin subunit beta 2): contributes to, IDA (part of neuron cell-cell adhesion; part of cell-cell adhesion mediated by integrin) PMID:10741396; IDA (part of leukocyte cell-cell adhesion; part of cell-cell adhesion mediated by integrin) PMID:1448173; IDA (part of leukocyte cell-cell adhesion; part of cell adhesion mediated by integrin; occurs in plasma membrane) PMID:1676048; IDA (part of phagocytosis; part of leukocyte cell-cell adhesion; part of cell-cell adhesion mediated by integrin; occurs in macrophage; occurs in plasma membrane) PMID:16985175; 3 more
- ITGB1 (integrin subunit beta 1): enables, IDA PMID:10655584
- ITGA2B (integrin subunit alpha 2b): contributes to, IDA (part of cell-cell adhesion mediated by integrin; part of heterotypic cell-cell adhesion) PMID:12477717
- CD209 (CD209 molecule): enables, IDA (part of leukocyte cell-cell adhesion; part of immature T cell proliferation) PMID:10721994; IDA (part of dendritic cell migration) PMID:11017109
- ITGAX (integrin subunit alpha X): contributes to, IDA (part of phagocytosis; part of leukocyte cell-cell adhesion; part of cell-cell adhesion mediated by integrin; occurs in macrophage; occurs in plasma membrane) PMID:16985175
- ITGB3 (integrin subunit beta 3): contributes to, IDA (part of cell-cell adhesion mediated by integrin; part of heterotypic cell-cell adhesion) PMID:12477717
- ITGAL (integrin subunit alpha L): contributes to, IDA (part of neuron cell-cell adhesion; part of cell-cell adhesion mediated by integrin) PMID:10741396; IDA (part of leukocyte cell-cell adhesion; part of cell-cell adhesion mediated by integrin) PMID:1448173; IDA (part of leukocyte cell-cell adhesion; part of cell adhesion mediated by integrin; occurs in plasma membrane) PMID:1676048; IDA (part of cell-cell adhesion mediated by integrin) PMID:3340213
- ITGAM (integrin subunit alpha M): contributes to, IDA (part of cell-cell adhesion mediated by integrin; part of leukocyte adhesion to vascular endothelial cell) PMID:1980124
- ITGAD (integrin subunit alpha D): contributes to, IDA (part of cell-cell adhesion mediated by integrin) PMID:8777714
